# Desmoid disease hereditary

Organism: Homo sapiens
Source: Enrichr library Rare Diseases AutoRIF ARCHS4 Predictions
Set type: genes associated with a disease
Resource: https://amp.pharm.mssm.edu/geneshot/

Genes (200):
SEPTIN11 SLC39A14 FRMD6 VCP CLTC PTPN11 ANXA5 LRRC59 PRRX1 PSAT1 CSE1L SLC39A7 LAMB2 LAMB1 ASCC3 PSMD2 RCN1 EXT2 CALR ACLY CTHRC1 BMP1 PVR LTBP2 GNA12
MARVELD1 FSTL1 PGAM1 ITGB5 TPM4 PXDN TEAD1 CD81 ICMT C1R LTBP1 ITGB1 DOCK1 PXDC1 ACO1 CD248 RAB23 SURF4 PLOD1 BSG IPO5 COL6A2 FBN1 EHD2 SELENON
SYDE1 TIMP2 ITGA11 SCARA3 LMNB2 TEAD2 TNFRSF12A GPC1 AHCY CDC42BPB COL16A1 G3BP1 MMP2 COL5A1 NIBAN2 COL1A1 COL6A3 SENP3 CHPF GAS6 GPR176 XRCC5 LAMC1 SEC61A1 TAGLN
SLC12A4 EPB41L2 FN1 C1orf198 CCT7 FUBP3 CALD1 SLC4A2 SNX33 VCL MCM4 USP5 ACTN1 NAA50 SHC1 LMNA TUBB6 MYO1B SEPTIN10 CD276 LRP1 KDELR2 PDIA4 EXT1 SLC39A1
SERPINH1 CD63 OSMR MRC2 LOXL1 NOMO1 EVC JCAD CYTH3 HEG1 ANTXR1 LAMA4 MMP14 ADAM9 RAI14 THBS2 COL12A1 ADGRA2 CLIC4 LOX CDK2AP1 CDH11 COL5A2 CAVIN1 FBLN5
PDIA3 RCN3 CHST3 CNOT12 ETF1 COL6A1 VAT1 DDR2 PCOLCE WWC2 MFGE8 EMILIN1 MXRA8 FKBP10 DAG1 NDST1 PTK7 GANAB UBFD1 SH3BP4 CKAP4 GPX8 MYO1C CRTAP TNC
SCARF2 PTTG1IP KIRREL1 EIF4G1 RPN1 COPG1 PTPRK FKBP9 LOXL2 CDC42EP1 CAPRIN1 SRPX MPZL1 HDLBP RAB34 COL4A2 PARVA NID1 CLMP EFEMP2 CANX SPARC SEPTIN2 GALNT2 CCDC80
PCDHGB5 GTF3C1 AP2M1 VASN CTNNA1 ADAMTS2 TRAM2 ABL1 TJP1 GNG12 CALU PDIA6 TWF1 PLOD3 BGN HTRA1 CNN3 MYOF SH3PXD2B ITGAV UNG CYFIP1 THY1 FERMT2 IPO7
